Gene set: PMC5845716 F1
Species: Homo sapiens
Database: Enrichr library PFOCR Pathways 2023
Study: PMC5845716
Set type: genes read from a pathway figure of a published paper
Resource: https://pfocr.wikipathways.org/

Genes (9):
CGAS, GC, ICOS, IRF3, MAVS, OPTN, TBK1, TLR3, TLR4
